Gene set: Myelokathexis
Species: Homo sapiens
Database: Harmonizome dataset DisGeNET Gene-Disease Associations
Link: https://www.disgenet.org/browser/0/1/0/C0272173
Set type: disease
Association: gene-disease associations curated from genetic association studies
Measurement: genetic association by data aggregation from genome-wide association and other genetic association studies

Genes (11):
- G6PC3 (glucose-6-phosphatase catalytic subunit 3)
- CXCR4 (C-X-C motif chemokine receptor 4)
- BCL2 (BCL2 apoptosis regulator)
- BCL2L1 (BCL2 like 1)
- MYD88 (MYD88 innate immune signal transduction adaptor)
- EPHB2 (EPH receptor B2)
- CSF3 (colony stimulating factor 3)
- BCL10 (BCL10 immune signaling adaptor)
- MAPK1 (mitogen-activated protein kinase 1)
- ARID1A (AT-rich interaction domain 1A)
- CXCL12 (C-X-C motif chemokine ligand 12)
